SRSF4 (Homo sapiens): relations recorded in curated interaction databases

SRSF4 interacts with AATF (BioGRID) [PMID 33961781]; ACIN1 (BioGRID) [PMID 33961781]; AKAP17A (BioGRID) [PMID 33961781]; APOBEC3F (BioGRID) [PMID 33961781]; ARGLU1 (BioGRID) [PMID 33961781]; BAP1 (BioGRID) [PMID 35446349]; BARD1 (BioGRID) [PMID 22990118]; BMI1 (IntAct/BioGRID) [PMID 34316702]; BMS1 (BioGRID) [PMID 33961781]; BPTF (BioGRID) [PMID 35831314]; BRD7 (BioGRID) [PMID 30940648]; BRIX1 (BioGRID) [PMID 33961781]; BUD13 (BioGRID) [PMID 33961781]; CAND1 (IntAct/BioGRID) [PMID 21145461]; CCDC86 (BioGRID) [PMID 33961781]; CCNL1 (IntAct) [PMID 18216018]; CCNL2 (IntAct) [PMID 18216018]; CD2BP2 (BioGRID) [PMID 28561026]; CDC5L (IntAct/BioGRID) [PMID 20467437]; CDK12 (BioGRID) [PMID 33961781]; CDK13 (BioGRID) [PMID 33961781]; CENPO (BioGRID) [PMID 33961781]; CENPQ (BioGRID) [PMID 33961781]; CHCHD1 (BioGRID) [PMID 32877691]; CHERP (BioGRID) [PMID 33961781].
SRSF4 interacts with CHMP4C (BioGRID) [PMID 31586073]; CLK1 (BioGRID) [PMID 33961781]; CLK2 (BioGRID) [PMID 33961781]; CLK3 (BioGRID) [PMID 33961781]; CLK4 (BioGRID) [PMID 33961781]; CMTR1 (BioGRID) [PMID 30320910]; CPSF4 (BioGRID) [PMID 33961781]; CPSF7 (BioGRID) [PMID 34133714]; CTCF (BioGRID) [PMID 33961781]; CUL1 (IntAct/BioGRID) [PMID 21145461]; CUL3 (IntAct/BioGRID) [PMID 21145461]; CUL4B (IntAct/BioGRID) [PMID 21145461]; DAP3 (BioGRID) [PMID 33961781]; DDX10 (BioGRID) [PMID 33961781]; DDX21 (BioGRID) [PMID 33961781]; DDX23 (BioGRID) [PMID 34079125]; DDX24 (BioGRID) [PMID 33961781]; DDX27 (BioGRID) [PMID 33961781]; DDX31 (BioGRID) [PMID 33961781]; DDX41 (IntAct) [PMID 25920683]; DDX54 (BioGRID) [PMID 33961781]; DERL1 (BioGRID) [PMID 34079125]; DHX57 (BioGRID) [PMID 33961781]; DHX8 (BioGRID) [PMID 33961781]; DKC1 (BioGRID) [PMID 33961781].
SRSF4 interacts with DOT1L (BioGRID) [PMID 35850772]; DYRK1A (BioGRID) [PMID 14623875]; EBNA1BP2 (BioGRID) [PMID 33961781]; EIF4A3 (IntAct/BioGRID) [PMID 23084401]; ENOX1 (BioGRID) [PMID 33961781]; ENOX2 (BioGRID) [PMID 33961781]; EP300 (BioGRID) [PMID 30110629, 33742100]; EPHA1 (IntAct/BioGRID) [PMID 35384245]; ERAL1 (BioGRID) [PMID 34133714]; ERGIC2 (BioGRID) [PMID 34079125]; ESR2 (BioGRID) [PMID 29509190]; EWSR1 (BioGRID) [PMID 29884807]; FBXW7 (BioGRID) [PMID 33658012]; FUS (HPRD) [PMID 12581738]; FYTTD1 (BioGRID) [PMID 33961781]; G3BP1 (BioGRID) [PMID 26777405]; GABARAPL2 (IntAct) [PMID 20562859]; GEMIN2 (HPRD) [PMID 9447963]; GLDC (BioGRID) [PMID 34244482]; GLE1 (BioGRID) [PMID 33961781]; GLYR1 (BioGRID) [PMID 33961781]; GNL2 (BioGRID) [PMID 33961781]; GPATCH8 (BioGRID) [PMID 33961781]; GRSF1 (BioGRID) [PMID 32877691]; GTF3C3 (BioGRID) [PMID 35831314].
SRSF4 interacts with GZF1 (BioGRID) [PMID 33961781]; H2AC11 (BioGRID) [PMID 33961781]; H2AC13 (BioGRID) [PMID 33961781]; H2AC15 (BioGRID) [PMID 33961781]; H2AC16 (BioGRID) [PMID 33961781]; H2AC17 (BioGRID) [PMID 33961781]; H2AC21 (BioGRID) [PMID 33961781]; H4C1 (BioGRID) [PMID 30804502]; H4C11 (BioGRID) [PMID 30804502]; H4C12 (BioGRID) [PMID 30804502]; H4C13 (BioGRID) [PMID 30804502]; H4C14 (BioGRID) [PMID 30804502]; H4C15 (BioGRID) [PMID 30804502]; H4C16 (BioGRID) [PMID 30804502]; H4C2 (BioGRID) [PMID 30804502]; H4C3 (BioGRID) [PMID 30804502]; H4C4 (BioGRID) [PMID 30804502]; H4C5 (BioGRID) [PMID 30804502]; H4C6 (BioGRID) [PMID 30804502]; H4C8 (BioGRID) [PMID 30804502]; H4C9 (BioGRID) [PMID 30804502]; HAP1 (IntAct/BioGRID/HPRD) [PMID 16169070]; HBP1 (BioGRID) [PMID 29911972]; HERC2 (BioGRID) [PMID 29511261]; HNRNPA1 (BioGRID) [PMID 22446626].
SRSF4 interacts with HNRNPC (BioGRID) [PMID 35831314]; HNRNPH1 (BioGRID) [PMID 26760575]; HP1BP3 (BioGRID) [PMID 33961781, 35831314]; HTATSF1 (IntAct/BioGRID) [PMID 22365833]; HUWE1 (BioGRID) [PMID 35831314]; IFI16 (BioGRID) [PMID 31665637]; IMP4 (BioGRID) [PMID 33961781]; JPH3 (IntAct) [PMID 32814053]; JUN (IntAct) [PMID 25609649]; KIF21A (BioGRID) [PMID 35831314]; KMT2A (BioGRID) [PMID 33961781]; KNOP1 (BioGRID) [PMID 33961781]; KRR1 (BioGRID) [PMID 33961781]; LARP1 (BioGRID) [PMID 33961781]; LARP1B (BioGRID) [PMID 33961781]; LARP7 (BioGRID) [PMID 26725010, 29845934, 33961781]; LGI3 (BioGRID) [PMID 34133714]; LIN28A (IntAct) [PMID 34816099]; LMNA (BioGRID) [PMID 25948554]; MAFB (BioGRID) [PMID 31822558]; MAGOH (IntAct/BioGRID) [PMID 23084401]; MAK16 (BioGRID) [PMID 33961781]; MAP1LC3A (IntAct) [PMID 20562859]; MAPT (BioGRID) [PMID 21723381]; MEN1 (BioGRID) [PMID 35850772].
SRSF4 interacts with MEPCE (BioGRID) [PMID 33961781]; MICALL2 (BioGRID) [PMID 36307841]; MKI67 (IntAct/BioGRID) [PMID 26949251]; MRPL1 (BioGRID) [PMID 33961781]; MRPL11 (BioGRID) [PMID 33961781]; MRPL15 (BioGRID) [PMID 33961781]; MRPL16 (BioGRID) [PMID 33961781]; MRPL22 (BioGRID) [PMID 33961781]; MRPL24 (BioGRID) [PMID 33961781]; MRPL28 (BioGRID) [PMID 33961781]; MRPL32 (BioGRID) [PMID 33961781]; MRPL40 (BioGRID) [PMID 33961781]; MRPL45 (BioGRID) [PMID 33961781]; MRPL47 (BioGRID) [PMID 33961781]; MRPL51 (BioGRID) [PMID 33961781]; MRPL55 (BioGRID) [PMID 33961781]; MRPL9 (BioGRID) [PMID 33961781]; MRPS10 (BioGRID) [PMID 33961781]; MRPS30 (BioGRID) [PMID 33961781]; MRPS35 (BioGRID) [PMID 33961781]; MRPS5 (BioGRID) [PMID 33961781]; MRPS7 (BioGRID) [PMID 33961781]; MRRF (BioGRID) [PMID 32877691]; MTERF3 (BioGRID) [PMID 33961781]; MTNAP1 (BioGRID) [PMID 32877691].
SRSF4 interacts with MTX2 (BioGRID) [PMID 32877691]; MYCN (BioGRID) [PMID 35013218]; NAT10 (BioGRID) [PMID 33961781]; NCBP3 (BioGRID) [PMID 33961781]; NDN (IntAct/BioGRID) [PMID 32529326]; NFX1 (BioGRID) [PMID 17267499]; NGRN (BioGRID) [PMID 32877691]; NKAPD1 (BioGRID) [PMID 33961781]; NKTR (BioGRID) [PMID 33961781]; NOC3L (BioGRID) [PMID 33961781]; NOP16 (BioGRID) [PMID 33961781]; NR2C2 (BioGRID) [PMID 30463901]; NSA2 (BioGRID) [PMID 33961781]; NSD2 (BioGRID) [PMID 33961781]; NSUN4 (BioGRID) [PMID 33961781]; NUPR1 (BioGRID) [PMID 32780723]; NXF1 (BioGRID) [PMID 34133714]; PAK1IP1 (BioGRID) [PMID 33961781]; PATZ1 (BioGRID) [PMID 33961781]; PAXBP1 (BioGRID) [PMID 33961781]; PAXIP1 (BioGRID) [PMID 22990118]; PCBP2 (BioGRID) [PMID 21723381]; PINK1 (BioGRID) [PMID 31300519]; PNN (BIND/BioGRID/HPRD) [PMID 14578391, 33961781]; PPARGC1A (BioGRID/HPRD) [PMID 10983978].
SRSF4 interacts with PPIE (BioGRID) [PMID 27684187]; PPIG (BioGRID) [PMID 33961781]; PPP1CC (BioGRID) [PMID 30344098]; PRDM10 (BioGRID) [PMID 33961781]; PRDM15 (BioGRID) [PMID 33961781]; PRKN (BioGRID) [PMID 35256949, 35509820]; PRP4K (BioGRID) [PMID 33961781]; PRPF38A (IntAct/BioGRID) [PMID 22365833]; PRRC2B (BioGRID) [PMID 34133714]; PTCD1 (BioGRID) [PMID 33961781]; PTPN6 (BioGRID) [PMID 28675297]; PURA (BioGRID) [PMID 33961781]; PYHIN1 (BioGRID) [PMID 28077445]; RAD18 (BioGRID) [PMID 31076518]; RBBP6 (BioGRID) [PMID 33961781]; RBM19 (BioGRID) [PMID 33961781]; RBM23 (BioGRID) [PMID 33961781]; RBM28 (BioGRID) [PMID 33961781]; RBM39 (BioGRID) [PMID 28302793]; RBM5 (BioGRID) [PMID 33961781]; RBMX (BioGRID) [PMID 21723381]; RBMXL1 (BioGRID) [PMID 33961781]; RC3H1 (BioGRID) [PMID 30209976]; RC3H2 (BioGRID) [PMID 30209976]; RECQL4 (BioGRID) [PMID 29229926].
SRSF4 interacts with REXO4 (BioGRID) [PMID 33961781]; RIGI (BioGRID) [PMID 32513696]; RIOK1 (BioGRID) [PMID 21081503]; RIOX2 (BioGRID) [PMID 33961781]; RNF31 (BioGRID) [PMID 27545878]; RNPS1 (IntAct/BioGRID) [PMID 17353931, 22365833, 33961781]; RPL26L1 (BioGRID) [PMID 33961781]; RPS10 (BioGRID) [PMID 33961781]; RPS13 (BioGRID) [PMID 33961781]; RPS15 (BioGRID) [PMID 33961781]; RPS16 (BioGRID) [PMID 33961781]; RPS19 (BioGRID) [PMID 33961781]; RRP15 (BioGRID) [PMID 33961781]; RRP8 (BioGRID) [PMID 33961781]; RRS1 (BioGRID) [PMID 33961781]; RSBN1L (BioGRID) [PMID 33961781]; RSL1D1 (BioGRID) [PMID 33961781]; SART1 (IntAct/BioGRID) [PMID 22365833]; SCAF1 (BioGRID) [PMID 33961781]; SCAF11 (HPRD) [PMID 9447963]; SF3A2 (IntAct/BioGRID) [PMID 17332742]; SF3B2 (BioGRID) [PMID 33961781]; SFN (BioGRID) [PMID 17361185]; SFPQ (BioGRID) [PMID 22939629]; SIRT7 (BioGRID) [PMID 22586326].
SRSF4 interacts with SMURF1 (BIND/HPRD) [PMID 15761153]; SMURF2 (BIND/HPRD) [PMID 15761153]; SNCA (IntAct/BioGRID) [PMID 26496610]; SNIP1 (BioGRID) [PMID 30404004]; SNRNP70 (BioGRID) [PMID 29802200]; SNRPA (BioGRID) [PMID 35271311]; SNRPB (BioGRID) [PMID 35271311]; SNRPC (BioGRID) [PMID 35271311]; SON (BioGRID) [PMID 33961781]; SOX2 (IntAct/BioGRID) [PMID 23667531]; SREK1 (BioGRID/HPRD) [PMID 14559993, 33961781]; SRPK1 (HPRD) [PMID 8208298]; SRPK2 (IntAct/BioGRID) [PMID 32707033]; SRPK3 (IntAct/BioGRID) [PMID 23602568]; SRRM1 (BioGRID/HPRD) [PMID 9531537, 16159877, 33961781]; SRRM2 (IntAct/BioGRID) [PMID 22365833, 33961781]; SRRM4 (BioGRID) [PMID 34133714]; SRSF1 (IntAct/BioGRID) [PMID 22365833, 24981860, 33961781]; SRSF10 (IntAct/BioGRID) [PMID 22365833]; SRSF11 (BioGRID) [PMID 33961781]; SRSF12 (BioGRID) [PMID 33961781]; SRSF2 (IntAct/BioGRID) [PMID 22365833, 35831314]; SRSF3 (BioGRID) [PMID 33961781]; SRSF5 (BioGRID/HPRD) [PMID 9531537, 10983978, 33961781, 35831314]; SRSF6 (IntAct/BioGRID/HPRD) [PMID 10983978, 16189514, 31515488, 33961781, 35831314].
SRSF4 interacts with SRSF8 (BioGRID) [PMID 33961781]; STAU1 (BioGRID) [PMID 23125841]; TADA2A (BioGRID) [PMID 20508642]; TBK1 (BioGRID) [PMID 37506885]; THAP12 (BioGRID) [PMID 33961781]; THRAP3 (BioGRID) [PMID 33961781]; TICAM1 (BioGRID) [PMID 21988832]; TMPO (BioGRID) [PMID 28902428]; TNIP2 (BioGRID) [PMID 27609421]; TOE1 (BioGRID) [PMID 33961781]; TOPORS (BioGRID) [PMID 33961781]; TRA2A (BioGRID) [PMID 24981860]; TRA2B (IntAct/BioGRID) [PMID 22365833, 32296183, 34133714]; TRAF1 (BioGRID) [PMID 33961781]; TRIM14 (BioGRID) [PMID 29053956]; TRIM28 (BioGRID) [PMID 32068487]; TRIM67 (BioGRID) [PMID 36215168]; TRIM71 (BioGRID) [PMID 33961781]; U2AF2 (BioGRID) [PMID 26641092]; U2SURP (BioGRID) [PMID 33961781]; UBE2I (BioGRID) [PMID 32296183]; UBR4 (BioGRID) [PMID 35831314]; UBR5 (BioGRID) [PMID 31365120]; USP14 (BioGRID) [PMID 30425250]; USP42 (BioGRID) [PMID 33961781].
SRSF4 interacts with USP7 (BioGRID) [PMID 36243803]; USP9X (BioGRID) [PMID 35831314]; VAV1 (IntAct/BioGRID) [PMID 31980649]; WRNIP1 (BioGRID) [PMID 22939629]; YBX2 (BioGRID) [PMID 33961781]; YTHDC1 (BioGRID) [PMID 33961781]; YWHAE (BioGRID) [PMID 19608861]; YWHAG (IntAct) [PMID 17353931]; ZBTB11 (BioGRID) [PMID 33961781]; ZBTB2 (BioGRID) [PMID 33301849]; ZBTB24 (BioGRID) [PMID 33961781]; ZC3H10 (BioGRID) [PMID 33961781]; ZC3H14 (BioGRID) [PMID 33961781]; ZC3H18 (BioGRID) [PMID 29298432]; ZC3HAV1 (BioGRID) [PMID 33961781]; ZCRB1 (BioGRID) [PMID 33961781]; ZDHHC17 (IntAct/BioGRID) [PMID 24705354]; ZFP62 (BioGRID) [PMID 33961781]; ZMYND11 (BioGRID) [PMID 25263594]; ZNF184 (BioGRID) [PMID 33961781]; ZNF22 (BioGRID) [PMID 33961781]; ZNF354A (BioGRID) [PMID 33961781]; ZNF445 (BioGRID) [PMID 33961781]; ZNF48 (BioGRID) [PMID 33961781]; ZNF512 (BioGRID) [PMID 33961781].
SRSF4 interacts with ZNF574 (BioGRID) [PMID 33961781]; ZNF629 (BioGRID) [PMID 33961781]; ZNF638 (BioGRID) [PMID 33961781]; ZNF646 (BioGRID) [PMID 33961781]; ZNF689 (BioGRID) [PMID 33961781]; ZNF70 (BioGRID) [PMID 33961781]; ZNF768 (BioGRID) [PMID 33961781]; ZNF771 (BioGRID) [PMID 33961781]; ZNF777 (BioGRID) [PMID 33961781]; ZRANB1 (BioGRID) [PMID 35944360]; ZSCAN25 (BioGRID) [PMID 33961781].
SRSF4 is in a complex with ACIN1 (CORUM) [PMID 12226669]; ALYREF (CORUM) [PMID 12226669]; AQR (CORUM) [PMID 12226669]; BCAS2 (CORUM) [PMID 12226669]; BUD13 (CORUM) [PMID 12226669]; BUD31 (CORUM) [PMID 12226669]; CACTIN (CORUM) [PMID 12226669]; CD2BP2 (CORUM) [PMID 12226669]; CDC40 (CORUM) [PMID 12226669]; CDC5L (CORUM) [PMID 12226669]; CDK12 (CORUM) [PMID 12226669]; CFAP20 (CORUM) [PMID 12226669]; CIRBP (CORUM) [PMID 12226669]; CPSF6 (CORUM) [PMID 12226669]; CRNKL1 (CORUM) [PMID 12226669]; CTNNBL1 (CORUM) [PMID 12226669]; CWC15 (CORUM) [PMID 12226669]; CWC22 (CORUM) [PMID 12226669]; DDX17 (CORUM) [PMID 12226669]; DDX23 (CORUM) [PMID 12226669]; DDX39B (CORUM) [PMID 12226669]; DDX3X (CORUM) [PMID 12226669]; DDX41 (CORUM) [PMID 12226669]; DDX46 (CORUM) [PMID 12226669]; DDX5 (CORUM) [PMID 12226669].
SRSF4 is in a complex with DHX15 (CORUM) [PMID 12226669]; DHX16 (CORUM) [PMID 12226669]; DHX38 (CORUM) [PMID 12226669]; DHX8 (CORUM) [PMID 12226669]; DHX9 (CORUM) [PMID 12226669]; DNAJC8 (CORUM) [PMID 12226669]; EFTUD2 (CORUM) [PMID 12226669]; EIF4A3 (CORUM) [PMID 12226669]; ESS2 (CORUM) [PMID 12226669]; HTATSF1 (CORUM) [PMID 12226669]; IGF2BP3 (CORUM) [PMID 12226669]; IK (CORUM) [PMID 12226669]; ISY1 (CORUM) [PMID 12226669]; LSM2 (CORUM) [PMID 12226669]; LSM3 (CORUM) [PMID 12226669]; LSM4 (CORUM) [PMID 12226669]; LSM6 (CORUM) [PMID 12226669]; LSM7 (CORUM) [PMID 12226669]; LUC7L3 (CORUM) [PMID 12226669]; MAGOH (CORUM) [PMID 12226669]; MFAP1 (CORUM) [PMID 12226669]; MOV10 (CORUM) [PMID 12226669]; MTREX (CORUM) [PMID 12226669]; NCBP1 (CORUM) [PMID 12226669]; NCBP2 (CORUM) [PMID 12226669].
SRSF4 is in a complex with NUDT21 (CORUM) [PMID 12226669]; PABPC1 (CORUM) [PMID 12226669]; PAXBP1 (CORUM) [PMID 12226669]; PLRG1 (CORUM) [PMID 12226669]; PPARGC1A (CORUM) [PMID 10983978]; PPIE (CORUM) [PMID 12226669]; PPIH (CORUM) [PMID 12226669]; PPIL1 (CORUM) [PMID 12226669]; PPIL2 (CORUM) [PMID 12226669]; PPIL3 (CORUM) [PMID 12226669]; PPM1G (CORUM) [PMID 12226669]; PPWD1 (CORUM) [PMID 12226669]; PRP4K (CORUM) [PMID 12226669]; PRPF18 (CORUM) [PMID 12226669]; PRPF19 (CORUM) [PMID 12226669]; PRPF3 (CORUM) [PMID 12226669]; PRPF31 (CORUM) [PMID 12226669]; PRPF4 (CORUM) [PMID 12226669]; PRPF40A (CORUM) [PMID 12226669]; PRPF6 (CORUM) [PMID 12226669]; PRPF8 (CORUM) [PMID 12226669]; PUF60 (CORUM) [PMID 12226669]; RBM15 (CORUM) [PMID 12226669]; RBM17 (CORUM) [PMID 12226669]; RBM22 (CORUM) [PMID 12226669].
SRSF4 is in a complex with RBM25 (CORUM) [PMID 12226669]; RBM39 (CORUM) [PMID 12226669]; RBM8A (CORUM) [PMID 12226669]; RNPS1 (CORUM) [PMID 12226669]; SART1 (CORUM) [PMID 12226669]; SF1 (CORUM) [PMID 12226669]; SF3A1 (CORUM) [PMID 12226669]; SF3A2 (CORUM) [PMID 12226669]; SF3A3 (CORUM) [PMID 12226669]; SF3B1 (CORUM) [PMID 12226669]; SF3B2 (CORUM) [PMID 12226669]; SF3B3 (CORUM) [PMID 12226669]; SF3B4 (CORUM) [PMID 12226669]; SF3B6 (CORUM) [PMID 12226669]; SLU7 (CORUM) [PMID 12226669]; SMNDC1 (CORUM) [PMID 12226669]; SMU1 (CORUM) [PMID 12226669]; SNRNP200 (CORUM) [PMID 12226669]; SNRNP27 (CORUM) [PMID 12226669]; SNRNP40 (CORUM) [PMID 12226669]; SNRNP70 (CORUM) [PMID 12226669]; SNRPA (CORUM) [PMID 12226669]; SNRPA1 (CORUM) [PMID 12226669]; SNRPB (CORUM) [PMID 12226669]; SNRPB2 (CORUM) [PMID 12226669].
SRSF4 is in a complex with SNRPC (CORUM) [PMID 12226669]; SNRPD1 (CORUM) [PMID 12226669]; SNRPD2 (CORUM) [PMID 12226669]; SNRPD3 (CORUM) [PMID 12226669]; SNRPE (CORUM) [PMID 12226669]; SNRPF (CORUM) [PMID 12226669]; SNRPG (CORUM) [PMID 12226669]; SNU13 (CORUM) [PMID 12226669]; SNW1 (CORUM) [PMID 12226669]; SPEN (CORUM) [PMID 12226669]; SRRM1 (CORUM) [PMID 12226669]; SRRM2 (CORUM) [PMID 12226669]; SRRT (CORUM) [PMID 12226669]; SRSF1 (CORUM) [PMID 12226669]; SRSF11 (CORUM) [PMID 12226669]; SRSF2 (CORUM) [PMID 12226669]; SRSF3 (CORUM) [PMID 12226669]; SRSF5 (CORUM) [PMID 10983978, 12226669]; SRSF6 (CORUM) [PMID 10983978, 12226669]; SRSF7 (CORUM) [PMID 12226669]; SRSF9 (CORUM) [PMID 12226669]; SYF2 (CORUM) [PMID 12226669]; TCERG1 (CORUM) [PMID 12226669]; TFIP11 (CORUM) [PMID 12226669]; THOC1 (CORUM) [PMID 12226669].
SRSF4 is in a complex with THOC2 (CORUM) [PMID 12226669]; THOC3 (CORUM) [PMID 12226669]; THOC5 (CORUM) [PMID 12226669]; THOC6 (CORUM) [PMID 12226669]; THOC7 (CORUM) [PMID 12226669]; TRA2B (CORUM) [PMID 12226669]; TRIR (CORUM) [PMID 12226669]; TXNL4A (CORUM) [PMID 12226669]; U2AF1 (CORUM) [PMID 12226669]; U2AF2 (CORUM) [PMID 12226669]; U2SURP (CORUM) [PMID 12226669]; USP39 (CORUM) [PMID 12226669]; VIRMA (CORUM) [PMID 12226669]; WBP11 (CORUM) [PMID 12226669]; WTAP (CORUM) [PMID 12226669]; XAB2 (CORUM) [PMID 12226669]; ZNF207 (CORUM) [PMID 12226669].